Compound: 170449-18-0
Species: Homo sapiens
Database: DSigDB
Evidence: PubChem bioassay activity

Targets (2):
- MAPK1 (mitogen-activated protein kinase 1): Potency 0.3162 uM
- NOD1 (nucleotide binding oligomerization domain containing 1)
